# 'de novo' XMP biosynthetic process

Organism: Macaca mulatta
Source: Gene Ontology annotations
Aspect: biological process
Evidence codes: IEA electronic annotation

The chemical reactions and pathways resulting in the formation of XMP, xanthosine monophosphate, from simpler precursors.

Genes annotated directly: involved in, IEA (7):
ADSL, ATIC, GART, IMPDH2, PAICS, PFAS, PPAT

Identifier: GO:0097294
Synonyms: 'de novo' XMP anabolism; 'de novo' XMP biosynthesis; 'de novo' XMP formation; 'de novo' XMP synthesis
Parent terms: is a XMP biosynthetic process
